# PMC7566571-supp 075176.120 Supplemental Tables.xlsx-Supplemental Table S9-Down In OE HAC And Up In KO Mice And Down In MSC Chond 1

Organism: Homo sapiens
Source: Enrichr library Rummagene signatures
Set type: gene sets mined from supplementary tables of open-access papers
Resource: https://rummagene.com/

Labelled up (13):
FBXO32, ARHGEF3, EHD1, IRX3, GLRX, PTP4A2, LRRC32, TXNRD1, CD44, RPS6KA2, TMEM158, NPC1, CCL2

Study: PMC7566571
